CCDC14
Homo sapiens, miEAA, NPInter mature

microRNAs (67):
hsa-miR-106a-3p, hsa-miR-106b-3p, hsa-miR-126-3p, hsa-miR-134-5p, hsa-miR-140-3p, hsa-miR-149-3p, hsa-miR-186-3p, hsa-miR-199a-5p, hsa-miR-199b-5p, hsa-miR-205-3p, hsa-miR-2054, hsa-miR-208a-3p, hsa-miR-208b-3p, hsa-miR-20b-3p, hsa-miR-301a-3p, hsa-miR-301b-3p, hsa-miR-302a-3p, hsa-miR-302d-3p, hsa-miR-3064-3p, hsa-miR-3065-3p, hsa-miR-3118, hsa-miR-3133, hsa-miR-3163, hsa-miR-326, hsa-miR-328-3p,
hsa-miR-330-3p, hsa-miR-338-3p, hsa-miR-342-3p, hsa-miR-34c-3p, hsa-miR-3529-5p, hsa-miR-375-3p, hsa-miR-377-3p, hsa-miR-379-3p, hsa-miR-412-3p, hsa-miR-421, hsa-miR-425-5p, hsa-miR-4268, hsa-miR-4295, hsa-miR-454-3p, hsa-miR-466, hsa-miR-489-3p, hsa-miR-490-3p, hsa-miR-493-3p, hsa-miR-493-5p, hsa-miR-495-3p, hsa-miR-499a-3p, hsa-miR-505-3p, hsa-miR-506-3p, hsa-miR-513c-5p, hsa-miR-514b-3p,
hsa-miR-519d-3p, hsa-miR-520d-5p, hsa-miR-520f-3p, hsa-miR-526b-3p, hsa-miR-556-3p, hsa-miR-5688, hsa-miR-582-3p, hsa-miR-590-3p, hsa-miR-615-3p, hsa-miR-643, hsa-miR-6504-3p, hsa-miR-656-3p, hsa-miR-670-5p, hsa-miR-760, hsa-miR-93-3p, hsa-miR-99a-3p, hsa-miR-99b-3p
